dilated cardiomyopathy 1C
Xenopus laevis, Alliance of Genome Resources disease annotations

A dilated cardiomyopathy that has material basis in mutation in the LDB3 gene on chromosome 10q23.2.

Identifier: DOID:0110423
Synonyms: CMD1C; CMDC1; dilated cardiomyopathy 1C with or without left ventricular noncompaction
Parent terms: is a autosomal dominant disease; is a dilated cardiomyopathy
Evidence codes: IEA electronic annotation

Associated genes (2):
- ldb3.L (LIM domain binding 3 L homeolog): implicated via orthology, IEA based on LDB3 (Hsa)
- ldb3.S (LIM domain binding 3 S homeolog): implicated via orthology, IEA based on LDB3 (Hsa)
